Transcription factor: TBP (TATA-box binding protein)
Organism: Homo sapiens
Source: TFLink, small- and large-scale evidence (part 1 of 5)

Targets (15327):
ITM2A, GNAI2, NUP37, ING5, NUP210L, PLRG1, NAT14, AASDHPPT, SLAMF9, RPUSD3, CAMTA2, ZC3H11A, RPS29, MCU, OSCAR, ZNF704, MYL5, ANXA4, HEMK1, SPATA32, RPIA, PRSS33, PRLR, TIA1, NAV2,
PRELID2, TMEM190, EML1, SPOCK2, IL23R, TP53BP2, CABP2, TBC1D31, MAGOHB, CLDN3, ASTE1, ABCC5, ZNF20, YTHDF1, ZNF845, PPP1CB, RPS6KA3, SEC62, RBM10, PATJ, DCPH1, PTPN2, TTC4, OTUB1, FAM156A,
MATK, DDX10, PFKFB1, R3HDM4, CLIC3, ANK2, F3, SWSAP1, ANGPTL4, KRTAP9-8, ETV5, C20orf141, MED28, PCLAF, NRF1, A2M, CLDN11, AGPAT1, BAHD1, FAR2, FABP5, SPMIP8, TDRD7, MTMR7, PLK5,
SC5D, GCH1, ZBTB14, CILP2, TPST1, ZNF595, CUX2, GDF6, SHLD2, RRN3, PHACTR3, C1orf35, UBE2J1, OTUD7B, SCGB1D2, TMEM205, OGA, PSMA3, KIF5C, GMPR2, ZNF880, ZIC1, ANK1, BAMBI, PRELID3B,
FTH1, BTBD16, MYO3A, PTGFRN, STXBP4, PLEKHM3, CIAO1, LHPP, DAPK2, ZNF747, ACIN1, RSPH9, RABGGTA, PGRMC2, OLIG3, PHF21B, IQUB, U2AF1L4, BBS5, PCDHB5, ATP11B, FGFRL1, SEPTIN11, SLC39A8, APC,
RDH8, TUSC2, PPM1N, PPBP, SLC39A2, FBXW9, INTS5, DNTTIP1, NLRP14, UBR7, DDX51, RNF141, EXTL1, ZNF630, SH2D1B, PI4KB, TAF5, TNS4, HS6ST1, LRP1, LLGL1, SAMD9L, RNF26, NOB1, CCDC181,
TESC, SLC16A12, IST1, KDM2A, MAX, SUPT3H, RPE, EHD1, RBPJ, DNAJB4, ZC3H12C, ZNF138, IPO4, PLIN5, GSTA5, RNF122, IL1RN, FLOT2, C10orf53, OTUD1, NNMT, CFAP74, NRDC, MOGS, ZNF7,
SLC2A14, SUCLA2, SAMD11, SH3RF1, TNFRSF10B, ZNF235, MMP15, ADGRA3, UBA6, TOMM20, ANKHD1, CRHR1, MRPS2, ZNF479, REXO5, AKT2, TRBV7-6, ERAS, KCNS2, LRRC4, RACGAP1, DBN1, RAP1GAP2, CORO1B, MAK,
TIMM10B, PRDX6, SPATA31H1, C19orf44, ENTPD7, NPC1L1, SHD, PLXDC1, YLPM1, H2BC14, ADAM17, FAM89A, SPATA4, PIP5K1B, VGLL4, HNRNPD, DCUN1D2, PGBD5, P3R3URF-PIK3R3, NUTF2, AOC2, OSBPL2, CCDC88C, RBMX, ACAP2,
CDK8, SHISA4, SOX12, TMEM35B, RRM2, DCHS1, ATP5MF, LIMD2, FLT3LG, TMEM37, RRAGC, KLHDC10, ZNF521, EIF3D, METTL1, CDHR3, CYP4F3, MFSD12, AK2, EIF4G1, CACNB1, KDM3B, CYP7B1, KLK7, SLC30A9,
ADORA3, UBE2F-SCLY, SMIM24, AKT3, P4HTM, CTNND1, USP12, BEX3, ESPN, ARPC5, GDI1, ALDOA, LRRC37A3, DUSP9, ZNF700, TMEM253, KLK6, SCAMP2, CLASP1, NRIP3, CRYGN, CCDC120, TEFM, TMPO, NCF2,
SLC25A47, MVK, POU2F2, NCBP2, INSIG1, TESMIN, TBX4, MCCC1, RNF149, GBE1, SULF2, IER5L, TBX1, GSK3B, H2AC1, TRBV30, DIAPH1, TRDJ3, RAI14, MEIS1, RBFOX1, GPRC5B, SGTA, ZNF813, PLEKHA6,
PGPEP1, FASTKD4, EMP1, PHC1, ZNF438, HIF1A, SHISAL2A, NME4, ZFP41, TMC4, ORAI3, MEF2D, KPTN, ZFAND4, GPRC5C, TRIP4, IVNS1ABP, HOXD9, QPCT, PRKD3, C3orf62, BICDL2, RMP64, FICD, OPLAH,
CDCA4, NREP, GTPBP10, SPON2, C19orf25, ADRB3, NPHP3, GJB1, WEE1, ADSL, FAAP100, PLD5, MORN3, ATP6V1G2, HOXC5, AZIN1, ERRFI1, ITSN1, DGKD, NAPRT, CCNE2, YOD1, PIP5K1A, ENKUR, MORC1,
ARK2C, PTPRK, ZNF586, COX6B2, TFR2, HDAC7, LIMD1, MRPL14, SASH1, SPPL2A, FA2H, CRABP2, INKA1, SLC24A3, SEMA5B, ANTXR2, TMEM135, OIP5, ADPRM, DENND2A, SAYSD1, ZNF701, B3GNT9, LIN28B, ZMYND15,
ELOVL1, ATXN7L3B, BTN2A1, NIPSNAP2, ZNF322, UNC5CL, CTSE, NSMCE3, CUEDC2, CDK5R2, SUV39H1, CIB1, WDR35, ZC3H7B, CCNB1, HADHB, BEST1, MARCHF10, PARS2, S100PBP, HDHD2, MUC6, BUD31, ARRDC2, CXCL1,
TUBB4A, MAFA, DNAJB5, PSD3, ZWILCH, SLC35C1, FAAP24, ZNF433, DACT3, PCBP2, ZDHHC17, RPS12, VAMP8, GABPA, BLM, PHLDB1, CASS4, GCK, SLIRP-OT1, FLYWCH2, SH2B1, MIPEP, PARP6, ORMDL2, C9orf43,
C1S, PRELID1, PLOD3, FOXF1, EEFSEC, EVPLL, ARHGEF26, C2orf42, HSPA1A, MCEE, CNKSR3, E2F1, GTF2F2, CLPTM1, CHCHD10, PCSK7, ZNF549, RPL27, TDH, SIGLEC1, PHETA1, PIK3C2A, BCAR1, SHLD1, AAMP,
RMDN3, CFAP73, PIP4P2, C8orf82, HSPA14, NFATC3, PKD2L2, ACOT12, PIK3C2B, COL4A2, NSMCE1, ZNF69, ENTREP1, TMEM39B, AP4S1, RBBP8NL, ZMYM4, CHCHD3, DNAJC11, SNX9, TOX2, ZNF41, HEXB, TOGARAM1, KRABD2,
ARFGEF1, MRPS18B, ECHDC1, MASP1, RAPGEF2, PEAK1, PSMF1, RECQL, RPL29, TMEM254, GADD45A, DTD1, DNAAF6, PSEN2, ANKRD27, CINP, ZNF772, EID2B, AKAP10, KCNMA1, PPP1R35, UBIAD1, SLC4A2, HECA, SENP3,
ZKSCAN4, MIR1915HG, ACTR2, ZC3HC1, INTS15, NTS, ZNF81, KTN1, ST8SIA2, EFR3A, EXOSC5, KLRC3, GRK2, NT5C1B, OR51D1, PEX10, APOC4, SAFB, TRIM59, DPH2, TDG, PBXIP1, STAU2, MIA2, SYS1,
ASPNAT, NFYB, MICU2, CRACR2B, CPSF3, MRPS30, SLX9, GBX2, AFG1L, GNAT1, CAMSAP2, ZIC2, ADGRD1, NEIL3, ITFG2, IFI44, SIX2, SLC30A8, IFT74, KIF15, TP53RK, ZFP28, DDX52, CTXN1, NACAD,
CMC1, UBE3B, FLVCR1, MRPL11, IFT38, IKZF3, SRGAP2, AFAP1, MLH1, RHEB, CCDC78, BIRC3, DTHD1, ING2, COX6B1, UBASH3B, SEZ6, APEX1, ST20, GAB1, PALMD, LRRC26, SMIM33, MT1F, TMEM60,
DDX39B, TRPM7, USF2, YPEL4, HES5, TENT4A, DHRS11, NUDT10, DDIT3, ZNF251, PARD6A, DLL1, RBFOX3, DOCK9, SLC17A9, WWOX, IGF1R, TMEM40, ZNF318, MSL2, GPR85, BTF3, GALNT11, FRS2, CHIC1,
MMP25, PIK3IP1, MRPS6, CDK5RAP3, SLC35D4, PYROXD1, TMPRSS2, CES5A, UHRF1, BLZF1, TSSK3, COL24A1, SPATA20, IL3RA, NOXO1, EOLA2, ARHGAP30, MYO5C, ZBTB4, SH3BGRL, NUDT22, DESI2, VNN3P, APOO, SNX22,
UTF1, PLCD4, POU2F3, FAM241A, SGPP2, TRABD2A, BTBD19, FSAF1, MPST, PTPRM, BOP1, PKP3, TP53I3, LIPH, IER2, TMEM232, MCUR1, CCKAR, POLI, STRBP, PDCD1, EIF4G3, TXNDC5, VXN, IGLV3-21,
TKTL1, ARPC3, NLGN4X, FOXN4, FBXO44, H2BC26, TMED9, ZNF195, ADAMTS6, PRSS51, RHOG, RBP7, CSNK1G3, CBFA2T2, RAET1E, TNFSF4, CFAP20, ZAP70, GPR75, RNF11, LSM10, BBX, LARS2, QTGAL, KMT5C,
CIDEC, CNDP2, RNFT1, AGTRAP, CGNL1, IGLV5-45, ZNF773, EIF4E2, STAP2, NOG, MFAP2, UCKL1, PPP1R12B, CNTNAP2, TMIGD3, GCNT1, KLF6, SLC25A45, CHD9, DOHH, LPIN3, SRPK3, CTCF, DUS1L, DDX21,
PTGER1, RSRC1, MPP7, SUDS3, CYP3A5, IGSF23, KCNC3, IMP4, NDUFB6, ENTPD1, PRSS48, COL4A4, APOBR, GHRL, RDM1, UBE2Q1, CIB2, ZNF445, TRMT13, RALGPS1, CSHL1, CCN4, KIRREL3, ZNF282, GJC1,
PI3, AICDA, FBLN1, BIRC7, ZBP1, EXOSC9, HAMP, SZRD1, ARHGAP11A, PLAC8, MPG, CHAC1, ATP2A3, ZNF432, RBM42, ELP6, GTPBP4, PIK3C3, ANKRD40, BRINP3, NRARP, DMTF1, PRPS1, TBP, SLC36A4,
H2BC3, ENGASE, ZNF286A, MEGF10, VAMP5, RPN2, SYNE3, TUBGCP2, AGPAT2, PDE6G, FXYD1, IFITM2, TNPO3, CDCA7, CRK, GRHL2, KRT7, GNL1, HSD17B12, ZNF24, CMTM4, TAS1R3, CA9, ATP6V1B2, DMGDH,
NUDT7, CCNE1, TSC22D1, AZIN2, PPCS, TMEM269, ASL, CENPS, ACHE, TIMM8B, CTSH, COL15A1, ZBTB42, PACSIN3, ADCY6, BCL11B, STRN, PRXL2C, GPRC5A, CSKMT, ZNF783, CGB3, CELA2B, KRT17, HPCA,
XYLB, ACOT11, ZC2HC1A, LGI4, CEP78, ALDH16A1, ZNF121, RETREG1, PACC1, ACP7, STEEP1, MTA2, DYRK4, LRP8, ZNG1C, KLF10, NOP56, MT-CO3, STAMBP, SAMD10, SLC3A2, SUOX, SNRNP27, MECR, DENND11,
SLC46A1, PUS10, CELSR1, UCHL1, SRP9, PBX3, CPNE3, GLUL, USP5, SLC25A29, UBALD1, MTTP, FADD, TNFSF18, CDC42EP1, OR1L4, NRROS, STUB1, USP35, GLOD4, SYT12, HUS1, IFNGR1, TMEM52, URB1,
ANO5, ST3GAL2, MTHFD2L, THAP12, HSPB6, RERE, PARP15, HECW2, IRAK3, PDPR, ZSCAN16, BMP5, ANKRD36C, CD6, WNT9B, PLPP5, PPFIBP1, UBB, ZNF740, UQCRH, USP22, NFXL1, NUP35, INSR, GPD2,
MYBBP1A, RABL2A, ZDHHC12, CRP, HLX, NEK11, RPL13, RTKN, MIGA1, CTSV, SYNE4, VSTM4, MARS1, ZFAND2B, NRXN3, TNFRSF1B, CATIP, TP53BP1, LDLRAD2, RPS3A, CNTNAP1, FOXJ1, GDF15, GPATCH2, CPSF6,
HNRNPDL, TRAV6, FCHSD1, PTPRF, GNAO1, CUL2, STK17A, PADI4, CEP290, DLX4, CCDC91, TUFM, FAM169A, SCG3, C14orf93, NFKB1, POLR2A, KCNJ6, SNRPF, EIF2AK3, SLC18A2, CGB1, SIAH2, KCTD15, COG5,
KDM3A, SULF1, AURKC, DNAJA1, TAF10, EGR3, UNC5D, TRPM5, HAUS6, PROSER3, DOCK4, RAD54L2, JPH3, WDR7, TTR, POLD2, FAM53C, PPP2R5C, STAT5A, NECTIN3, APOE, PLD1, THUMPD2, DYNC2H1, TBCCD1,
KLHL28, PYGO2, DCK, PKD1L2, ADM2, MFRP, SLC24A2, ATF7IP2, DBNDD1, TIMELESS, NAPG, AGAP3, ATXN7L1, GLOD5, MTMR8, MOSPD2, SLC36A1, SH3GL2, CD37, HTR1D, PPM1E, GIP, PPIF, CYTH2, ZBTB39,
CCL25, KDELR2, PTK2, CATSPER4, METTL22, SH3BP4, HSPA1B, SPAG5, NDUFS8, C2orf15, NUDT17, BTN3A1, PIKFYVE, PROZ, KCNH7, WDR62, RPL3L, CEP135, SLC4A3, HMCES, BET1, VAMP3, APLN, UPF3A, ENPP1,
PKN2, SLC26A11, DIP2A, SLC35B4, ACOT6, RPS11, RSL24D1, FRMD6, SH3BGRL2, MUL1, ARCN1, RNF103, HCFC1R1, CT45A1, FSD1, CEP192, WAS, ERICH1, ELF4, DNMBP, ZNF267, GAREM1, FGF22, ADGRB2, ANXA2R,
PTPN12, KLRG1, TIMMDC1, XK, BACH1, FBRSL1, TDP2, TSGA10, PI4KA, TRAJ10, GEM, SRPX2, ZMAT5, NARF, EEF1D, SLX4, LEPROTL1, NUDT9, CAMK2N1, KLHDC7A, KATNAL2, SLC25A19, RUSC2, USP31, NWD1,
MAPK8, CHRNA5, KCNIP1, DRD1, ARFGEF2, MYRF, LSR, B3GALNT1, GSS, KLRD1, PKD2, CHRND, NUP214, SDF4, NEK1, TGFBRAP1, CLSTN3, TMEM87B, ACAP1, H2BC17, CSMD2, STOX1, NCCRP1, EPM2AIP1, LOC730098,
RPS6KA5, SULT6B1, TPT1, SRGN, LDAF1, TEX11, ATP6V0A2, EIF4G2, MTHFD2, ZNF419, KLHL32, MAPK11, WNT9A, SYNPO, ALG6, CDK5R1, TCF15, DRC2, PSMB4, IGFBP5, TRAJ35, NSUN4, CACNA2D2, ABCC4, ITGA5,
RAC3, IDS, MAPK10, DHX34, IL16, RCOR2, LSM6, DACT1, RCBTB1, CISD1, SKAP2, SEC31A, KLK2, SOX1, SDHAF2, PIP4P1, MYL6, GPR37L1, SON, YDJC, PML, SH3GLB2, IGLV11-55, SLCO4A1, EDRF1,
HUNK, CFAP97D1, ADAM11, NKAIN3, PEX11A, PCTP, PTPN21, DYNLRB2, FHIP2B, RABGAP1L, WDR91, BUB1B, KRT16, SENP7, NXPH4, ARHGEF10L, ANKRD13B, IL1B, PCARE, POLA2, ADAMTS17, KLHL18, PSMD10, ANO7, SLC25A4,
HIGD2B, GHR, PDE8A, AAK1, MROH1, NCALD, ITPR1, LYPLA1, IDI1, PIDD1, EXD2, ARHGAP21, TLR5, SUN3, USP18, SETD1A, SULT2A1, RAB39A, DEMA1, CNPPD1, PFKFB2, PABPC1L, RSPH1, GNPTG, RITA1,
ZNF671, BATF, SACM1L, WDR26, SLC7A5, M1AP, GLIPR1, DDX5, DTL, DISC1, TXLNA, ADCY7, COG3, COLGALT1, FN1, NOP2, NYNRIN, CENPU, CLEC19A, HSPBP1, RAB3C, STRIP1, HSPB1, C1RL, TMSB4Y,
TPCN1, ADGRF2P, NAA50, GTF3C2, WSCD2, TNKS2, VARS2, TROAP, VCPKMT, MATN1, SMO, ZNF682, GDA, NOL4L, HHIPL2, DHRS4L2, APOL1, TNFRSF10D, PCDHGC3, CHFR, HSD17B6, COMMD4, FBXL3, GAPDH, CGRRF1,
RIMKLA, HRAS, FBXO8, RNF185, MRPL34, NIPAL3, CPXM1, BCKDHA, FERMT3, ZNF660, LZTFL1, RPL36A-HNRNPH2, FAM117A, SLC33A2, SHC4, NEIL2, BDKRB2, HMGCL, WASF1, SPRY4, EIF2D, LDHB, GNAI1, IL5, MILR1,
RASGEF1A, EPN1, PICK1, KCNAB1, GREM2, RBMS3, MAP2K4, GYPE, ITCH, HSF2, AIFM2, TWIST2, CD63, MIIP, TYW5, NCOR2, SCRN2, AXIN2, TOMM70, MAGI3, TBCEL, GVQW3, CCND3, B3GNT3, APRT,
JSRP1, PRR15, PAPPA, PLCB1, QSOX2, POLDIP3, COG7, RFX4, LSM14A, TMPRSS9, FAM171A2, DISP2, TBC1D5, PRKAG2, SERPINI1, DDX19B, XAF1, DSTN, TMEM106C, SALL1, VSX1, ADCY2, ADTRP, UAP1, NCR1,
HELT, CDH20, NDFIP1, GUF1, THRB, COL6A2, TRPM6, HSP90B1, CDC73, NGEF, LENG8, ZDHHC9, DHDH, DMTN, DRD5, ECPAS, TRIB3, KCTD10, PNPLA6, HTATSF1, RELL2, MPLKIP, TEX264, MINAR1, PHF10,
FOSB, TSSK6, CTDSP1, PANX1, NEUROD2, RAB12, TOB2, TMEM222, CA14, ACTR3C, BORCS7-ASMT, SH3KBP1, SUPT5H, NAP1L1, TMTC4, OSER1, MALRD1, SKIC8, HPS6, NDUFAF3, ZNF548, ZNF587B, ALOXE3, R3HCC1L, ANKRD18B,
LASP1NB, GULP1, CCDC74A, DAB1, CD276, HAPLN4, ZNF611, CWH43, CGAS, CLCF1, WASHC2A, SAMD4B, ALDH1B1, TRAPPC14, SNAPC2, LPAR1, MPZL2, ASIC1, UBE2C, RNF215, TNFRSF21, DRC7, PRDX5, RSPH3, DHX16,
PCM1, PAX8, CEMIP2, RNF187, ATOH8, FAM76B, ARHGAP4, PES1, SPMIP5, DUSP3, RIPOR2, FRMD3, TRIP11, FKBPL, PDE2A, ELP5, RIN3, PLXNC1, TRAJ45, COA3, EIF3H, ISCU, ABTB2, ENSA, TNFAIP8,
ERN1, KDM4C, GPR68, ZNF396, HSPB9, PRODH2, C5orf47, CHST13, EHBP1L1, TRAJ48, HRH3, MEX3C, HIP1R, KIT, ZNF133, HKDC1, SERHL2, MAN1A1, KLF8, TMSB15A, TUBA4A, UCP3, RFPL2, UNG, COPS6,
FOXA3, BCL7B, UBE2M, CELA3B, AHCYL1, PNRC2, MON1B, BRINP1, SAP30L, PITPNA, MIF4GD, CCR7, PIBF1, PPT1, MBLAC2, ZYX, CACNB2, NKAIN4, RBAK, AGMO, B4GALNT1, TTF2, OCRL, MBTPS2, NOC3L,
SERPINE1, EFS, C6orf118, ELMOD2, OSR1, DNAJC8, TRPV4, SLC35F1, PTHLH, SENP2, KANK3, EFCAB10, NGFR, KIAA0232, AP5B1, PSMD8, DAB2, CCDC186, TRIM8, KYAT3, NOTCH2, ADCK2, ADI1, MYO1A, ARL16,
GXYLT1, C2orf69, ITIH4, DNAJC6, CCDC25, XTBD1, ARHGEF9, MMP24OS, SPIN4, NDUFAF5, ZNF423, PARM1, SLC31A2, STX3, CFAP36, PFAS, ZNF827, SLC22A16, CCNG1, ST3GAL4, SARS1, ATRIP, SEPTIN1, SLC27A3, TPRA1,
TINAGL1, LDHA, UBE2O, NSMCE4A, AXIN1, KAT14, MZT2B, EIF3A, CCDC85C, DYNLT2B, ENPP3, CGGBP1, QRICH2, UPF1, CRMP1, ACY3, ACBD4, PLD6, TAB1, STC2, ATXN10, EPHB2, ETNPPL, FLOT1, BICRAL,
SPCS2, PYGL, GDF7, YBX2, PLTP, CDS2, MUC4, HTATIP2, STAB1, ALDH1A1, TCEANC, DLGAP1, CCDC85B, WDR90, LPL, TPM1, NMD3, USB1, MARF1, KEAP1, ZNF808, ZNF793, FRG1, STK4, FOLR3,
TNNI3K, ASH1L, NDST1, LENEP, THEM6, DPM2, HEATR5B, FAM221B, LCA5, ACTN1, SOX2, METTL21A, CDCA5, COX10, PRIMA1, FOXRED2, DRC3, MAGEF1, PIGR, RGS22, SMIM19, CDS1, DENND6B, DPP3, SQOR,
SHLD3, PLD3, SPRED3, CCAR2, C3orf18, COQ8B, EMP3, SIPA1L3, ZDBF2, LIN7A, ARL3, AIFM3, ST3GAL6, DSG2, PRKCA, TCTN3, ITGA10, LCORL, CCDC142, PRLHR, ZNF300, MTM1, GSDMD, MT1A, TRMT10B,
CD300LG, MID1, EIF3L, BEND3, RNF182, NTN4, ENDOV, EIF1, TGFA, TSPOAP1, SIRT1, PRSS22, MXRA7, KPNA4, TMEM63C, SLC44A3, ZNF420, FUT9, MED19, SLC4A9, NAA16, CARM1, GK5, OCLN, AFF1,
DPH5, PROX1, WDR36, RASSF9, WDR86, ALG12, ARL4D, MYH7, DHFR2, CELF1, TMF1, NDUFC2, ITGB3, NOTCH2NLA, PTGIR, ZC3HAV1, S100A9, ABRAXAS1, ERLIN1, PPFIA4, SETD9, FAM43B, PFDN1, TRAPPC5, IL7,
WDR44, PRR18, ABCA5, DHCR24, GATAD2B, BMF, POFUT2, NPAS2, DTYMK, ZNF320, SEC22B, MAPRE3, DSP, ZNF573, UBXN2B, SMC6, COL1A2, PSME3, MGARP, CDC25B, TAF7, PREX1, GNL2, TRAPPC12, ZNF354C,
RNF138, EPB42, DRGX, ABHD1, SV2B, ADCK5, RGMB, GALNS, ANAPC1, NFATC4, PPME1, USP1, CCDC51, MYBL1, NCAM1, STK25, TYMS, DYRK1A, NCK2, RAD17, YAP1, ACO2, AVPR1A, MORN1, STEAP2,
COL26A1, CHEK1, RPS4Y1, TMEM186, MIB1, NOMO3, PPP1CC, AKAP1, VAMP2, UGCG, BBS10, BIRC2, PARPBP, ZDHHC13, LIN54, DLG5, C11orf91, BRICD5, C9orf72, MBOAT7, PLEKHG5, ELP3, GPR37, SDHA, CC2D1B,
WNT10A, RBMS2, TM4SF1, UBR1, PRADC1, ZNF721, DAAM1, FBXL5, KCTD7, KRT80, PLA2G4D, NSUN7, SACK1D, CDK20, CKMT2, GLS2, TPM2, MAP3K4, NOTUM, SLC38A6, GOLT1B, TTC3, ZNF738, PUDP, L1CAM,
ZFYVE1, SKA3, NACC1, ASB8, AMMECR1L, HMGCLL1, THRSP, PMM2, FGF19, GTPBP8, TMEM126A, KTI12, MRPL48, PYCR2, HIC2, CGB7, RAI1, LNX1, DYNC1LI1, OSBP2, BHMT2, CAGE1, ERAL1, PRMT1, IFT80,
PSMA4, FDFT1, MTCL1, PIGK, RABIF, SVOP, RTL8C, PLEKHH2, IL36G, C1QTNF6, TP73, KANSL1, ZBTB24, TCF20, NOVA1, SLC26A8, TUBG1, JAG1, MAP6, CPE, DGCR2, RFX2, FAM174C, SRP14, RAD51AP2,
SMG7, SNW1, SLC43A3, NSMAF, SLC26A1, MAP7D1, FGFBP3, SMG1, CHD4, SLC6A19, TSACC, LSM8, TMOD3, THSD8, DCAF12L2, NAA30, LANCL2, ATF7IP, C1orf52, TMEM267, SERPING1, PIF1, SYTL2, DHX38, MYCN,
CCDC184, UBC, RSPO2, SEC16B, CLCN4, C9orf50, H2BC18, RBM8A, SSC4D, PAQR5, GART, PPIH, SF3B5, TET3, HNF1A, LIME1, MAF, C11orf98, ZNF763, FGR, DIDO1, ATP5MC2, EZH1, PTPN9, PARD3B,
FAM110A, MTMR1, DBP, GATA5, USP50, AGA, SPRTN, PXT1, NECAB1, SLC9A1, AGPS, KCND3, FSIP2, AZU1, SRSF1, MRPS21, TMEM131, PKIB, SEZ6L2, SERPINF2, RHOA, MDH1, ZNF207, POU6F2, MN1,
CRYZL1, STON1, DNAJC2, H3-4, ACOT7, CSTF2, RBM41, C6orf52, TRIML2, HENMT1, IL18R1, ERI3, CGA, DNAI4, LPIN2, TBC1D7, TSPAN18, RHOC, CNOT3, FGL1, RPL18, SLC67A2, SP100, SNRPN, HCCS,
RASA2, BTBD2, MBD4, TMEM147, TNS2, CDC42BPB, ABI1, FAM131C, DICER1, ZNF862, MLLT6, TRIM2, FAM117B, MEX3B, CLK4, TTLL10, TACC1, UBAP1L, RXRB, SRSF12, CHMP4B, IGLV1-51, ZNF765, STK3, LRRC1,
ZNF839, CITED1, SLC11A2, WDR31, ALG2, ECE1, NFIX, TBC1D24, TMEFF2, FRY, CEND1, TMEM184B, LCMT1, HMGN4, CDV3, SOS1, SLC22A8, CLBA1, TMEM132D, PDPN, AARD, MAGEC1, COL2A1, VPS11, PCDH15,
ARHGEF4, SERINC2, SGSM2, MZF1, ICE2, CNNM4, BUD23, FAM107A, ZNF221, APOH, GSAP, FLT1, RNF39, SLC52A3, SLC6A15, KIAA1586, CLGN, PRPF38A, WRAP53, RAB5A, TTC23, KCNE2, PRDM11, SANBR, GSKIP,
HDGFL2, TNFRSF14, ARHGAP28, GTF2IRD1, YIPF3, PLPP1, GJC3, ESR1, GUSB, NISCH, POC1B, FZD5, MLLT1, GBA1, LARP4, G6PD, GPBP1L1, ATG12, GSTM2, FBXO15, SNED1, USP45, OMA1, E2F4, ATXN1,
LEFTY2, SUSD4, DYNLT5, IGFBP3, RNFT2, CS, ASAH2B, CLTCL1, FBXO24, ZWINT, PLEKHA3, OXSR1, ZFC3H1, KDF1, CANX, ATP5ME, KXD1, EZH2, BLTP3B, CASTOR1, HELZ2, MAML2, WDR75, CHAT, HOXA1,
RAB3B, MGAT5, LYZL4, GJA10, CIAO2B, PABPC1, ARSD, FRMD1, EHF, CYB5D2, KLHL14, NSRP1, LDB3, PIR, GLYATL1, RARG, UNC5C, SLC30A3, ZNF606, HOXB7, NARS2, BICRA, PDIA4, REPS1, DNLZ,
CATSPER1, SKI, IMMT, BHLHE23, MYO7B, WDR77, APOF, TRMT112, ACP6, BANF1, DTX2, TIGAR, GRK4, ARTN, CCDC71L, C4orf46, SLC7A8, GAL, DUSP15, ULK4, FOXN2, IKZF4, COPS7A, UBAC1, MEPCE,
PPP4C, MARVELD3, UQCR11, MYH7B, ORMDL1, NPC2, CDK18, PTPDC1, IGSF3, SPPL3, CLUL1, CIROZ, PHAX, ATP13A2, SPEF1, LCA5L, VAMP4, RGS20, SNAPC3, GRHL1, KDM1A, TERF1, ENTPD5, TMED3, NIT2,
FRA10AC1, GM2A, WDR6, TP53INP2, ZNF418, ETFDH, PRPH, TSPYL1, PLIN3, CENPM, DDX1, PDCD4, FGF21, METTL18, ZNF578, MTDH, POGLUT2, VPS35L, SLC2A11, SYT6, ZNF622, NT5DC1, GDPD4, STRN4, WDR37,
MED17, GPR107, GIN1, SLCO5A1, EGF, RLF, MAP1A, TTC21A, NSA2, ARPIN-AP3S2, KANK2, ARG1, TCF4, IGHV3-23, BCL2L12, CXCR3, SLC36A3, SLC33A1, LDLRAD1, MTCL2, GPR61, CLCN1, KDELR3, PCGF2, C9orf152,
SGCE, GABARAP, ADD1, PHF21A, SRPRB, NAGPA, ATP6AP2, FBP2, ZP3, TRPV6, IGHV1-69-2, TMEM259, CITED2, EGLN1, ZFP36L2, GALNT6, ZNF155, MXD1, DDAH2, RANBP6, MRPL37, F2RL2, LGR6, GRB7, AP1M1,
PROCR, SLFN14, TEX19, SLC44A4, MAST1, MYO1F, BRAP, UBE2T, RUVBL1, DKK3, ARGLU1, SEMA4D, ESRP1, YTHDC2, SNN, RDH11, CLOCK, PPM1F, AAAS, JPH1, RHOB, DNAJB14, MSH3, PCMTD2, SLC15A3,
CAPS, SLC6A7, GRP, KLHL9, DDX49, CMKLR1, HEMGN, DOLPP1, RCC1, CKAP2, SLC6A8, DGCR8, TUBB4B, GPX2, CACNA1F, HNRNPU, GABRE, EIF6, THBS2, ZNF329, DGKZ, ZMPSTE24, SOCS2, SDHC, PRRT1B,
TACC3, TRAJ46, GNPNAT1, REPS2, APOBEC3G, ZNF107, RORB, SCRIB, SNRNP48, EIF2S2, SPRYD7, BYSL, PURB, TMEM39A, AGTPBP1, GLIS3, THAP9, FBXO4, UHRF2, NALF1, TADA2B, HAUS8, RPL37, ZNF382, LRIG1,
PLPP6, SMPD4, TRAM1L1, TGFB2, WIF1, IGLV1-36, TLR10, MYO15B, CD59, DTX4, CHCHD2, CCDC187, HERC4, PNPT1, EDN2, MTAP, RBM7, FAM53B, LTBP4, KMT2D, GSTP1, TRADD, TOP1MT, ST8SIA4, STRA6,
CAB39, MATR3, SPA17, SIGMAR1, TTC9C, FPR1, ZNF280C, ARMC7, HOATZ, CYP26B1, MLNR, AZI2, ESR2, UBXN8, MRPS14, CEP295, ETV6, KREMEN2, ZNF57, DIAPH2, CLCC1, PCYOX1L, STK16, GADD45B, COMMD1,
HACE1, FAM86B1, TNN, ZNF185, SNRNP35, STOM, TTLL6, SYN3, SCTR, SBNO1, PRKACA, ZBTB32, FHIT, ADCK1, NEB, ATXN3, LMAN1L, PTPN4, CORO6, APBB1IP, TENT5A, POLR3F, CHSY1, SMG8, TMEM234,
NUP62CL, XKR5, RIBC2, HMSD, OCIAD1, TRIO, NUP54, GLCE, TMEM67, FAM131B, RABGGTB, TTC31, RXYLT1, CNEP1R1, CNTFR, GFRA4, ALDOC, ALDH1L1, IFIT1, PLG, RHBG, CCL3, COL11A1, PLAUR, INHA,
DUT, PRSS23, MYRIP, SUPV3L1, SFTPC, KIF23, RELL1, CYRIB, ZDHHC7, PEX14, H2AC6, PAIP2, CSNK2B, CSAD, NRXN1, TRIAP1, FGF6, ZNF502, NBPF26, SNTB1, DHX58, C17orf100, PRORP, SCAF11, ATRAID,
RCN1, RAD54B, SNX18, ARHGAP12, SPTBN5, EXOG, KRIT1, NPEPL1, BPIFB1, VPS26A, APPL1, CALHM2, AHDC1, TMT1B, MTA1, CCDC69, IDNK, RNF126, PLPP7, NR1H3, TUBA1B, ZNF148, IFRD1, BLMH, OSBPL9,
SRSF8, GOLM1, GYPB, H2AC4, PODXL, RASGRP3, RPL4, ZCCHC4, GRB2, FBXL6, SPATA3, SEMA6D, PHLPP1, SNX12, TMEM41B, MEIOC, GNGT2, SIRT6, STX8, CMKLR2, TRAV17, ARL4C, GEMIN8, SMARCD2, HLA-DRB5,
SHPK, EVI5L, FAM20B, ARHGEF15, DLX6, USP10, FGF10, SNCA, PAWR, TMEM278, AKAP19, BUB1, C1QTNF2, GPR155, BLOC1S6, TMEM218, SKA2, ALDH1A2, MICOS10, ATF1, TRIM6-TRIM34, SLC12A5, PNLIPRP1, AGR2, ADPRS,
AFAP1L1, C2CD4A, SLC10A3, PIAS1, DCTN3, PARVA, NTN1, DZIP1L, ZNF33A, RPRD2, GET3, GID8, KAZN, TMEM216, RASD1, TNIP2, APBA1, PHB2, SPESP1, THBS3, NLRC5, CDK14, ATG2B, CDKL2, OVGP1,
DCAF11, USF3, AMMECR1, ANKRD53, GNAZ, OPCML, TRIM34, POU5F1, DIO2, SLF2, ZSCAN31, LEPR, C2CD2L, TRIM65, KLK13, SULT1C4, ELP1, THBS1, CTH, SMPD1, CDC42EP5, CCAR1, LELP1, ZNF678, KCTD11,
EEF1AKMT3, IMMP2L, H3C15, SPAST, C1orf226, TSC22D4, TESPA1, PLCB3, CCDC61, C15orf61, UBA7, HAND2, FUT5, PYGM, GNA12, RUSF1, PEDS1-UBE2V1, EFR3B, KRTAP1-4, ZBTB22, CREBL2, C19orf81, AGRN, ZBED10P, KIAA1143,
MOB1B, SMARCAL1, PAX4, ZBTB47, RNF227, ZMYND10, AK5, CD55, MGST1, CIBAR1, GBP3, NTM, DDX27, MARCHF8, ADH7, HDHD5, FDXACB1, SERPINH1, FAM240A, TMT1A, DSCC1, RUNX1T1, HERC6, MLXIPL, DNAJC3,
SESTD1, SHQ1, C5orf58, PRKD2, RNF139, CEP85, EPAS1, PRTN3, TOP2A, CCDC157, MAP3K21, MAGEA8, IFT70A, DOK5, DFFA, GH2, DHX37, EBAG9, ZFYVE27, COL27A1, TEDC1, TRIM35, RGS19, PYDC1, ZNF532,
IFT43, NBAS, TRANK1, THBS4, VWA1, FARSB, NPR2, CPNE1, TIAM1, EDIL3, MED8, MED12, ZBTB41, EXOC3, PLXNB1, FAM120A2P, TULP3, NRM, PCDH7, LAP3, NCBP2L, MRPS10, TEDC2, GCNT3, ZNF736,
MAP1LC3B, WDR45B, CD70, NRAS, BHLHE22, CCL16, TUBB, BRF2, LCE4A, STH, SNX20, UBA3, CYP4V2, UBR5, PLA2G4A, GPER1, COPS2, GNG3, KICS2, FSIP1, TMEM184C, LIMCH1, FBXL17, RIOX1, HOOK2,
FRAT2, GIMAP8, SLC25A40, PARP3, CHCHD1, WWC2, ARPC4-TTLL3, TMPRSS3, CCDC80, RAPGEF1, CAPN1, TFDP2, RALBP1, BCL2A1, GGH, GPR108, CLIC1, GPD1, SEC24A, PIP4K2C, MAPKAPK3, RP9, EMC6, MGST2, P3H3,
SYMPK, TXNDC11, THAP1, MARCKS, ERGIC2, DUSP10, PTPRZ1, ACTMAP, PPP2R5D, PHRF1, RASL11B, WDR54, MVD, TRIM6, ZSCAN9, GMIP, MTG2, ZNF552, METTL23, CAMK2D, ZNF804A, ZNF274, RPP21, PLA2G15, ZDHHC2,
TTL, YIPF2, GUCY1A1, TSPAN31, TES, MINDY3, BRWD1, GNB1L, EHD4, EFHC1, ZFYVE16, MAMLD1, UBA52, ICAM2, NRG3, ARHGEF18, PRDM5, ACOT8, PRRG2, MACO1, DPAGT1, SLFN12L, ANO4, SMYD5, IGHMBP2,
ATG16L2, SELPLG, ALMS1, LMBRD2, HVCN1, STARD5, NEDD1, MRPS11, CCT4, IP6K1, PJA2, PTPRH, PCK2, ELAC1, FAXC, ATP6AP1, ESAM, PARP2, C6orf120, RAB11FIP5, ADGRV1, LPAR4, GPR4, ASAH1, TEX56P,
SAMD4A, S100A13, NUP42, P4HA2, IFI35, FAM120B, NLRP6, RGS5, KLF3, TMC7, ANKRD11, PTS, ZNF146, EXOC1L, YWHAE, DDX25, RPS23, IL17D, TRO, PHF19, IL20, ZNF584, FGA, MCM3, RIIAD1,
GRINA, DPCD, OTUB2, DPP7, CYP2W1, MT-ND6, ZNF135, SERPINC1, CCDC122, S100A8, ANKRD34B, DNAH17, USP34, CRB1, RBM18, SLC34A1, BCL2L13, TGFB3, CYP27A1, DUSP13B, HNRNPA2B1, GRAMD4, NAPSA, SMIM43, NPHS2,
KLHL29, ZNF304, B3GALT5, FAM32A, CAPZA2, APEH, BCAP29, TERB1, OLIG1, CHRDL1, C8orf58, NR2C2AP, PLEKHM1, SLCO1B1, NFE2L1, STXBP5, DGKE, ECE2, SRD5A3, TMEM141, KCMF1, AP5Z1, PLEKHG3, FRMPD1, KCNH5,
L3MBTL4, CGREF1, NAGLU, NEIL1, NPHP1, HSP90AA1, SMARCA5, SETD5, DIP2C, TRAPPC4, ALX1, NIPSNAP3B, BPHL, WASHC2C, SDHD, FGFR1OP2, AARS2, TMCC2, OXA1L, METTL8, SNTB2, PTPRS, ARMC12, TACC2, ERBB2,
TIGD3, SERINC1, ARMC2, CACTIN, LANCL1, CHD7, NDUFS4, ACTN2, TMEM109, MDH2, PDE10A, LEAP2, PLEKHF1, ARMH3, PCDH19, ZCWPW1, PHGDH, TOP6BL, ALPK1, SMIM13, ELFN2, FIGNL1, THOP1, MOSPD1, ZDHHC18,
LCE1C, GTF2A2, DPM1, LHX1, GDF11, TMEM237, LOC102724159, IL38, VAT1L, DCUN1D5, CSH2, BCORL1, OCIAD2, DQX1, PYGB, COL4A5, CYP27B1, CAMKK1, SIM2, CHAC2, CLTC, GPA33, IGF2R, ZNF83, SPTLC3,
SLC23A1, PTPRN, CXADR, RAB20, ACTL10, PDCD2, ST13, STN1, SYT8, FAM199X, CDT1, ELF1, CDH24, EZR, CDK3, CCNH, SKOR1, AMDHD1, RGS7BP, ASB9, RPL37A, KRI1, CFTR, PSPC1, CCDC192,
ALG10B, AFG2B, ODF2L, OS9, PPP2R5E, ATP2B3, DRC8, C3, TBC1D13, PRELP, HDAC4, KCNH8, CDK9, SNAPC4, PPP1R14C, RFESD, EN2, EPB41L4A, RAB11FIP1, NT5C3B, ENO1, CACNG8, USP4, WDR33, CREB3L1,
FKBP14, SIGIRR, CCDC63, CTNS, ZCCHC14, ZBTB1, F2RL1, EVI5, EVA1A, FAM151B, CNPY4, RAB29, NAV1, SYT13, CCDC163, MROH2A, SPRED2, C8orf34, HSDL2, ZNF718, CSF1R, TBC1D2B, PEAK3, ZNF181, STIMATE,
DYNC2I1, CRLF1, LRRTM3, CEP43, SERTAD2, CHMP3, RAB18, ZNF219, SLC5A3, ADAD2, ADCY3, ZMAT2, FAM13B, DPF2, MIOX, ZMYM3, ZNF70, KDM1B, GDPD5, SIDT1, RPL22L1, ZBTB5, STK11IP, SLC50A1, PLSCR1,
BFAR, CLNK, CLASP2, NES, LY96, TRBJ2-2P, AP2S1, CSE1L, TMEM208, STK32B, CCDC194, YARS2, OSGEPL1, PRKAR2B, DDIT4L, TP53INP1, RAB10, TSC2, DLG2, KIDINS220, EIF1AY, SERPINB6, TGFBR3L, TNF, MADD,
ESRRG, MTFR2, PXN, GOLGA6L2, FSTL4, PDXP, WNK1, CEACAM7, DHFR, PLIN4, GOLPH3L, INCENP, SAPCD2, SUGP1, MRFAP1, TOP1, MYDGF, ALDH3B2, TCTA, TMEM179B, PELP1, DDA1, TRMU, ATR, PKDCC,
CCDC77, ZHX1-C8orf76, RAB33B, PPA1, DISP1, COL4A1, PDS5A, MERTK, CTR9, MOSMO, ETHE1, TRPV3, CBFB, KHDRBS1, USH1G, UBQLN1, RHBDL1, TMPPE, LACC1, ZNF286B, LRATD1, LZTS2, ITPRIPL1, UACA, ZNF331,
HNRNPH3, CPNE7, ZNF345, NPFFR1, TUBB2B, GPR12, PDGFA, PRSS57, CLNS1A, ANXA2, TIMP2, WDR5B, TRAPPC6A, GCC1, LILRA5, HEYL, NCR3LG1, MMGT1, RNF224, ARHGEF25, NDST4, COX7C, TEX15, SERPIND1, LPCAT4
